aggrephagy (GO:0035973)
Caenorhabditis elegans, WormEnrichr library GO Biological Process AutoRIF Predicted zscore

Set type: genes predicted for the term from their co-expression with genes already linked to it

Genes (200):
AH9.3, alg-2, aly-1, aly-3, apc-11, arf-1, ari-1.2, arrd-1, asd-1, ash-2, atg-18, attf-2, atz-1, bath-9, bet-2, bir-1, bra-1, bra-2, C01G6.3, C02B10.4, C05D9.7, C06A6.2, C06E1.1, C06E2.5, C07D10.5,
C09E7.4, C14B4.t1, C17E4.20, C25A1.1, C34D10.1, C35E7.5, C36B1.14, C39B5.2, C40A11.2, C40A11.4, C56E6.2, cdc-14, cdk-4, cdl-1, cdt-1, cec-4, cec-5, cec-8, ceh-21, ceh-39, ceh-86, chdp-1, cht-1, cks-1, copz-1,
cTel55X.1, cul-1, cyb-1, D1046.18, D2089.8, dct-1, dhhc-1, die-1, dnj-14, dpff-1, dpy-27, dpy-30, E02D9.1, EEED8.15, elb-1, elof-1, enri-1, epg-2, epg-7, F13C5.2, F17A2.13, F22B5.10, F27C1.4, F28H1.1, F31E8.4,
F33E2.5, F33H2.3, F36D3.1, F36H5.17, F44G3.16, F48F7.6, F52D10.2, F54D5.5, F59C12.3, fbxb-84, fbxb-88, fbxc-51, flh-3, flwr-1, fox-1, glb-26, gnrr-2, hel-1, hil-3, his-72, hlh-2, hmg-1.2, hmg-11, hrpa-1, htz-1,
inx-2, inx-3, K02E2.10, K04B12.2, K04C1.3, K07E3.2, K12H6.6, lbp-1, lelo-4, lgg-1, lido-9, lin-37, lin-53, lin-66, lmp-1, lnp-1, lsy-2, lsy-22, M02D8.3, mag-1, mdf-2, mdt-18, mec-8, mig-2, mrg-1,
nova-1, npp-27, nrde-3, pabp-2, pap-1, pbrm-1, pcn-1, pix-1, pkhm-2, pqn-21, R02D5.1, R04A9.7, R05F9.9, R107.9, R10E4.1, R11.4, R11G1.7, rab-14, rnp-3, rpb-6, rsp-2, rsp-4, rsp-6, sam-4, sdc-1,
set-1, set-10, sex-1, skr-12, skr-13, skr-14, skr-21, skr-7, sms-2, snfc-5, snr-3, snrp-3, sorf-1, spr-3, sup-36, swan-1, swsn-4, swsn-6, swsn-7, sys-1, T05H10.4, T05H4.11, T07A9.15, T07F10.3, T19H5.4,
T23C6.4, T23F2.5, T24B8.3, tag-294, tam-1, top-1, tost-1, ubc-3, unc-37, ung-1, wrb-1, Y45G5AM.5, Y64G10A.9, Y69A2AR.28, Y71F9AL.6, Y71F9AL.7, Y77E11A.23, Y82E9BR.1, Y82E9BR.17, zen-4, ZK1053.4, ZK484.3, ZK688.7, ztf-11, ztf-29
